Relations of Homo sapiens SEC23A in MSigDB transcription factor motif sets, through Pathway Commons

SEC23A has its expression controlled by ATF1; ATF6; MAFG; NFE2L1; YY1.